Relations of Homo sapiens SNORD110 in curated interaction databases, through Pathway Commons

SNORD110 interacts with RNA18S5 (IntAct) [PMID 27184079].